Organism: Homo sapiens
Source: Human Reference Atlas ASCT+B tables
Organ: uterus
References: https://doi.org/10.1101/2021.01.02.425073

Gene markers (3):
- ACKR1 (atypical chemokine receptor 1 (Duffy blood group))
- SEMA3G (semaphorin 3G)
- CD34 (CD34 molecule)

Cell type: endothelial cell, uterus
Located in: arcuate artery of uterus; statum functionalis
